Organism: Rattus norvegicus
Source: Gene Ontology annotations
Aspect: biological process
Evidence codes: IBA biological aspect of ancestor

Genes annotated directly: involved in, IBA (8):
- Cdc7 (cell division cycle 7)
- Mcm3 (minichromosome maintenance complex component 3)
- Mcm2 (minichromosome maintenance complex component 2)
- Mus81 (MUS81 structure-specific endonuclease subunit)
- Gins4 (GINS complex subunit 4)
- Mcm4 (minichromosome maintenance complex component 4)
- Mcmdc2 (minichromosome maintenance domain containing 2)
- Gins2 (GINS complex subunit 2)

GO term: double-strand break repair via break-induced replication
The error-free repair of a double-strand break in DNA in which the centromere-proximal end of a broken chromosome searches for a homologous region in an intact chromosome. DNA synthesis initiates from the 3' end of the invading DNA strand, using the intact chromosome as the template, and progresses to the end of the chromosome.
Identifier: GO:0000727
Parent terms: is a double-strand break repair via homologous recombination
